negative regulation of bile acid secretion
Rattus norvegicus, Gene Ontology annotations

Any process that stops, prevents or reduces the frequency, rate or extent of the controlled release of bile acid from a cell or a tissue.

Identifier: GO:0120190
Parent terms: is a negative regulation of organic acid transport; is a negative regulation of secretion; is a regulation of bile acid secretion
Regulates: negatively regulates bile acid secretion
Aspect: biological process
Evidence codes: IDA direct assay; ISO sequence orthology

Genes annotated directly (2):
- Mir33 (microRNA 33): involved in, ISO
- Tnf (tumor necrosis factor): involved in, IDA PMID:12563244
